microRNA set: regulation of macrophage differentiation (GO:0045649)
Species: Mus musculus
Database: miEAA, GO Annotations mature

microRNAs (2):
- mmu-miR-223-3p
- mmu-miR-99a-5p
